Organism: Mus musculus
Source: MSigDB 2026.2.Mm, Mammalian Phenotype Ontology

Members (666):
Cflar, Dlg5, Men1, Tfpi, Tbx3, Rap1b, Map3k8, F7, Med30, Six1, Ss18, Dsg2, Ggcx, Zfpm2, Vps4b, Fzd5, Odad3, Abcb4, Trp63, Cyp11a1, Pgp, Tbk1, Tdg, Fut8, Jam3,
Capns1, Fgg, Fn1, Cwc22, Jun, Heg1, Adipoq, Rabl2, Vstm2a, Myo18b, Tonsl, Kcnj13, Jarid2, Lamc1, Cog6, Msi1, Polb, Crhr1, Efemp2, Nphs2, Tsc2, Adgrl4, Gtf2ird1, Foxs1, Lmf1,
Foxf1, Slc12a2, Pcbp2, Cd2bp2, Apaf1, Sos1, Grb2, Cdk5rap3, Igf2r, Fes, Ift172, Trim54, Znhit6, Pygo2, Lats2, Tmem145, Chd7, Tmem163, Fshr, Ift46, Cfap54, Ift140, Fbxo41, Stxbp1, Rala,
Adam17, Cep41, Pfkfb4, Il18, Foxp1, Pdgfrb, Casp9, Col18a1, Ap1m1, Lox, Wdr91, Traf2, Hacd2, Serpinc1, Togaram1, Nxn, Robo2, Col4a3, Rhbdf1, Xpo1, Meis1, Naa10, Rtel1, Mia3, Fas,
Foxc2, Abi1, Kdm3a, Sec23a, Dnmt3b, F13a1, Tab2, Aurkb, Vps25, Det1, Atp11a, Myb, G3bp1, Tom1l2, Cxcl12, Dll1, Dpp4, Mrtfb, Cep290, Fbln1, Csmd3, Mttp, Hand1, F2r, Arhgap28,
Crim1, Ikbkg, Pdgfb, Tmem131, Nedd4, Eif4b, Serpine1, Cars2, Rbpms, Pkp2, Casp8, Tuba1a, Epha3, Cbfb, Erbb2, Hydin, Col4a2, Wnt7b, Sox18, Nos3, Pglyrp2, Ddx3x, Nprl3, Nsdhl, Git1,
Traf7, Nsg1, Mecr, Meis2, Epcam, Ppp1r35, Tctn1, Alkbh1, Pmm2, Rheb, Lrp5, Parva, Arpin, Zhx3, Llgl1, Fubp1, Gulo, Slc39a9, Gata3, Lyz2, Itga2b, Naca, Wdr4, Tbc1d32, Tie1,
Apbb2, Snai2, Ackr3, Ngfr, Dis3l2, Stxbp5l, E2f5, Runx1, Fli1, Tgfb3, Pglyrp3, Tbr1, Gfi1b, Wasf2, Zeb1, B3gnt6, Chtop, Glrb, Ramp2, Fbxl5, Pros1, Mafb, Ift52, Stk11, Hopx,
Apc, T, Ifnar1, Slit3, Rdh10, Mlst8, Dzank1, Dlx3, Got2, Nek8, Rasip1, Foxp3, Ate1, Nme5, Dzip1l, Urm1, Slc13a4, Plxnd1, Actg1, Gys1, Por, Mapk7, Mus81, Sptbn1, Brd2,
Tnrc18, Inpp5d, Fuz, Myo10, Vps36, Des, Lif, Bltp2, Crebbp, Vkorc1, Clic5, M6pr, Fos, Cacna1c, Chrd, Tulp3, Nfatc1, Slitrk5, Cc2d2a, C1galt1c1, Cep97, Carm1, Rb1cc1, Cxcr4, Tlr2,
Cfap53, Trp53bp2, Prrc2b, F3, Rasa3, Tbp, Tgfb1, Cd109, Gne, Kpna1, Gna13, Kl, Clec5a, Setd5, Ugp2, Plpp3, Flna, Prdm1, Pcsk5, Tlr4, Fryl, Cacna1s, Arnt, Zfp36l2, Cx3cr1,
Pskh1, Inpp5e, Vangl2, Cgn, Tbx4, Csnk2a1, Prdx6, Wt1, Pld4, Nmnat2, Gata4, Kat2a, Vezf1, Ufsp2, Evc2, Arid4a, Kat6a, Fgl2, Mbd6, Rpgrip1l, Il6st, Tm2d3, Trappc9, Shb, Lztr1,
Ace2, Twist1, Esr1, Fras1, Bmp10, Tgfbr2, Adm, F10, Flvcr1, Tnfrsf21, Pdgfa, Reck, Rspo3, Hspg2, Rock2, Nhlh2, Hacd3, Scg5, Krt18, Itga7, Tspan12, Tmem17, Ptov1, Apob, Zc3h11a,
Hgf, Zfp385a, Ffar2, Invs, Smad5, Alpl, Itgav, Ptger4, Frem2, Ap3b1, Fanca, Morc2a, Psph, Jup, Plvap, Itga4, Mgrn1, Mmut, Ubp1, Ypel3, Gli3, Phgdh, Aggf1, Ift122, Ep300,
Psmf1, Ptk2, Nr2f2, Nfe2, Tcf21, Smg5, Nf1, Lrp6, Commd9, Fgr, Krt8, Syk, Psen2, Mllt10, Zbtb20, Trp73, Plec, Thbs2, Tiparp, Baiap2, Ubr2, S1pr1, Suco, Nfe2l2, Elp2,
Plod3, Arid2, Cpt2, Enkur, Col1a2, Itgb8, C9orf72, Cfh, Raf1, Hhat, Arid1a, Muc2, Fadd, Ticam1, Gt(ROSA)26Sor, Wdcp, Vcan, Twsg1, Nlrp6, Vipr1, Hdac8, Neurl4, Chd2, Ttn, Acvrl1,
Diaph2, Wnk1, Kif27, Spty2d1, Tnnt3, Tmsb4x, Gldc, Aloxe3, Cdh26, Ovol2, Rnaseh2b, Nr1h3, Slk, Ankrd17, Hdac7, Adgrg6, Ccdc186, Ino80c, Pfdn1, Sufu, Birc6, Gtf2i, Vac14, Slc23a2, Plcg2,
Zfand5, Myh10, Ybx1, Lats1, F9, Rbm22, Eif4ebp3, Itgb3, Mmp10, Lama4, Map2k4, Efna5, Map3k7, App, Mgat2, Vwf, Kidins220, Tcf7l1, Hsf2, Faim, Tmem94, Arf6, Ryk, 2700049A03Rik, Rspo2,
Slc26a9, Kirrel1, Psen1, Esrp1, Cxadr, Actn4, Zc3h4, Slc31a1, Kctd1, Mecom, Gxylt1, Cert1, Tbx20, Relb, Memo1, Runx1t1, Gdpd5, Notch2, Il2, Ccm2, Thbs1, Kif1b, Rbm45, Opa1, Foxm1,
Ccn1, Rad17, Tgfbr3, Glrx3, Vegfa, Bltp1, Mgp, Acsl5, Trp53, Nek9, Eng, Ccdc134, Ube4b, Rhoj, Rela, C1galt1, Muc13, Faf2, Grin1, Nalcn, Mb, Ntrk3, Lyplal1, Pth1r, Tgfbr1,
Kmt2a, Eef1d, Pkd2, Foxc1, Kdm2b, Anxa7, Grhl3, Brap, Tmem216, Dnm1l, Colgalt1, Ssr2, Atox1, Flrt2, Kdm3b, E2f4, Cd36, Smo, Pnpla6, Ptpn9, Lpar4, Mybphl, Abca3, Chrnb1, Cul7,
Rbp4, Lsr, Ecscr, Sh3pxd2b, Pknox1, Ctnnb1, Kifbp, Pcnt, Erg, Fkbp1a, Treml1, Pkd1, Gab1, Glmn, Strn3, Myo1e, Cdon, Adamts1, Pik3ca, Osr1, Tbc1d20, Pglyrp1, Smg1, Arhgap31, Zfp950,
Smarcd3, Fgf16, Kif6, Slc25a20, Alg3, Abca1, Tek, Rapgef1, Col2a1, Sp2, Adgra2, Braf, Lrsam1, Hspa5, Usp18, Plod1, Cyp19a1, Fbn1, Hif1a, Lpcat1, Usb1, Ptpn11, Adtrp, Lemd2, Atp1b1,
Tax1bp1, Ccr2, Rbbp4, Rexo1, Xpo5, Ulk4, Map3k9, Plg, Inha, Rit1, Krt14, Spi1, Kitl, Klf2, Ndufs4, Ccdc85c, Atp7a, Cnnm2, Bloc1s2, Mbd4, Mycn, Proc, Stim1, Awat2, F2,
Man1a2, Szt2, Itgb1, Adam19, Selp, Prl8a2, Hnrnpd, Grip1, Lpar1, Tab1, Samd1, Flt4, Adamts3, Sgpl1, Tent5c, Amot, Gpr4, Ikbkb, Pdgfra, Jag1, Timp1, Ube3b, Pilra, Dnase1l2, Eif4h,
Col4a1, Ache, F5, Crk, Epas1, Col1a1, Fbxo42, Myd88, Dnm1, Fzd4, Prmt7, Lrp1, Hmg20a, Vhl, Mgat1, Smg9, Cycs, Clec1b, Parl, Tll1, G6pdx, Socs7, Ntf3, Pccb, Bicra,
Fbxw7, Plat, Msi2, Aip, Aqp3, Adcy9, Adig, Trim71, Pglyrp4, Xiap, Fga, Ski, Fermt3, Arid3a, Adar, Kdf1

Set: MP_HEMORRHAGE
loss of blood from the vascular compartment to the exterior or into nonvascular body space as a result of rupture or severance of the blood vessels
Exact source: MP:0001914
